Organism: Bos taurus
Source: Gene Ontology annotations
Aspect: biological process
Evidence codes: IBA biological aspect of ancestor; IDA direct assay; IEA electronic annotation; ISS sequence or structural similarity

Genes annotated directly (10):
- ASAH1 (N-acylsphingosine amidohydrolase 1): involved in, ISS
- CERS2: involved in, IEA; IBA
- CERS4: involved in, IEA; ISS; IBA
- CERS5: involved in, IEA; IBA
- CERS6: involved in, IEA; IBA
- DEGS1 (delta 4-desaturase, sphingolipid 1): involved in, IBA; IEA
- FA2H (fatty acid 2-hydroxylase): involved in, IBA; IEA
- MECR (mitochondrial trans-2-enoyl-CoA reductase): acts upstream of, ISS
- SMPD1 (sphingomyelin phosphodiesterase 1): involved in, IDA PMID:18772496; IBA; IEA
- SPTSSB (serine palmitoyltransferase small subunit B): acts upstream of or within, ISS | involved in, IBA

Genes annotated directly: involved in, IEA (11):
ALOX12B, ALOXE3, ASAH2, CERS1, CERS3, CYP4F22, GBA1, KDSR, PNPLA1, SAMD8, SMPD5

Genes annotated directly: involved in, IBA (5):
- SPTSSA (serine palmitoyltransferase small subunit A)
- SGMS2 (sphingomyelin synthase 2)
- SPTLC1 (serine palmitoyltransferase long chain base subunit 1)
- DEGS2 (delta 4-desaturase, sphingolipid 2)
- SMPD4 (sphingomyelin phosphodiesterase 4)

Further genes annotated to more specific terms (12):
ST8SIA6, ST8SIA4, ST3GAL1, ST6GALNAC5, ST6GALNAC4, ST8SIA2, ST6GALNAC6, ST8SIA3, GAL3ST1, B4GALT6, ST3GAL2, B4GALT4

GO term: ceramide biosynthetic process
The chemical reactions and pathways resulting in the formation of ceramides, any N-acylated sphingoid.
Identifier: GO:0046513
Synonyms: ceramide anabolism; ceramide biosynthesis; ceramide formation; ceramide synthesis
Parent terms: is a ceramide metabolic process; is a sphingolipid biosynthetic process
Child terms with annotated genes: lactosylceramide biosynthetic process (2); ganglioside biosynthetic process (10); glucosylceramide biosynthetic process (1); galactosylceramide biosynthetic process (2); omega-hydroxyceramide biosynthetic process (1)
